Organism: Homo sapiens
Source: Enrichr library Rummagene transcription factors
Set type: gene sets mined from supplementary tables of open-access papers
Resource: https://rummagene.com/

Genes (284):
IFIH1, CTLA4, LY6E, RAP2C, SAMD9L, CXCR4, MXD1, NCKAP1L, XAF1, APOBEC3F, SUSD3, SIRPG, PIK3CD, SASH3, GBP5, ITK, APOL3, PERM1, WAS, MNMIP1, LAMP3, ARHGAP27, MX1, TCL1A, FANCA,
UBA7, IL10RA, USF1, RCSD1, IL21R, PDCD1, BST2, APOL4, BIN2, ARHGAP15, OFD1, SLC23A3, ANKMY1, CLK2, IFI44, PYHIN1, NMI, MAT2B, BTK, FCRL3, RIPK3, PML, EHD1, OASL, CCDC88B,
BATF, SPATS2L, LPXN, SP110, PARP9, TMEM140, STAT6, ADPGK, SNX20, SP140L, IRF1, CD79B, TRIM14, AIM2, PARP3, CD27, MILR1, CD3D, CD52, SH2D1A, ERN2, CCNL1, PLEK, IFIT3, CYTIP,
SRC, RIPOR2, RHOH, NOP58, OAS1, HLA-DOB, SIT1, TRIM21, ARHGAP9, ANXA8, CR1L, PRKCB, TNFRSF25, NECAP2, TAP1, ITGAL, P2RY10, ARHGAP30, EXOC3L4, CD80, CD37, SIGLEC24P, CASP5, IFI27, SP100,
PARP12, TRAT1, IL2RG, ALPK1, IKZF1, LY75-CD302, HCLS1, SH3RF2, LPAR5, XKR9, IL2RB, TNFRSF14, CD8A, TAGAP, STYK1, HDAC1, PTPRC, FCHO1, CD180, CD19, ICOS, RSAD2, GJB3, CD3G, CD48,
FCRL5, FCMR, DNAH3, MNDA, MITD1, IFITM3, CASP1, RESF1, PARP14, ZC3H12A, HELZ2, TIGIT, CSF2RB, CD28, SIRPB1, GBP3, CR1, SIGLEC1, EIF2AK2, LY75, IFI44L, IFIT2, RASAL3, PRR13, CST7,
MICALL2, CCR7, CXCL13, GBP1, CNR2, PLA2G2D, ZNF274, SMAD3, DDX60, PSMB9, IFI27L2, CD69, OAS2, IL16, CMPK2, RHBDL2, CD96, DHX58, ZNFX1, EPSTI1, CXCR5, CD2, TRAF3IP3, IFIT1, TRIM69,
UBQLNL, TNFSF8, APOL2, DGKA, NFATC2IP, PSME3IP1, ARPC2, EAF2, HSH2D, PSMB8, TRIM34, KLHL6, ARHGDIB, ANXA8L1, ARHGAP25, MCUB, GBP2, APOBEC3B, PCBP1, PTPN7, TEC, WDFY4, LAP3, IRF4, PARP8,
ORC2, AXIN1, CASP4, GPR171, PBX4, PLEKHN1, SIGLECL1, MYD88, CFLAR, ANO9, CASP8, CCDC88C, ISG15, ATG16L1, SELL, APOBEC3H, RNF213, CD40, EPS8L1, SP140, CRTAM, STAP1, RIGI, ZAP70, LTA,
RAD51B, IL12RB1, ZBP1, CORO1A, MX2, TNFRSF13B, IRF9, KLHDC7B, PLSCR1, PTMA, GPR174, TRIM31, RNF207, UBE2L6, USP18, FAM111A, ADAM8, CCL5, CD247, APOBEC3G, RTP4, DTX3L, TAP2, TESPA1, DAPP1,
IFI35, GZMK, ACAP1, CD53, APOL1, NLRC5, DOCK2, KCTD5, RHEBL1, IFI27L1, IFITM1, HERC6, IFIT1B, OAS3, USP41P, B2M, MAP4K1, CD38, SLAMF1, PGGHG, BTLA, FAM78A, EVI2B, RGS10, CRLF3,
STAT2, CACNA1F, APOBEC3D, RUFY4, STAT1, PRKD2, CD3E, WHAMM, LY9

Set: PMC10333092-aging-15-204811-s004.xlsx-Sheet1-Supplementary Table 3 SP100 Family And Its 400 Co-Expressed Genes SP100
Study: PMC10333092
